response to protozoan
Homo sapiens, Harmonizome dataset GO Biological Process Annotations 2015

Any process that results in a change in state or activity of a cell or an organism (in terms of movement, secretion, enzyme production, gene expression, etc.) as a result of a stimulus from a protozoan. (Gene Ontology, GO_0001562)

Link: http://amigo.geneontology.org/amigo/term/GO:0001562
Set type: biological process

Genes (19):
BATF, BATF2, BCL3, CD37, CLEC7A, GBP2, IER3, IFNG, IL12A, IL12B, IL4, IL4R, IL6, IRF4, IRF8, LYST, SLC11A1, TSPAN32, VTCN1
